Organism: Homo sapiens
Source: Harmonizome dataset NURSA Protein Complexes
Set type: protein complex
Association: protein-protein complex associations by identification of protein in complex recovered using IP-MS
Measurement: protein complex by immuno-precipitation followed by mass spectrometry

Genes (151):
ACTG1, ACTG2, ACTL6A, AIP, API5, ARFGAP2, ATXN10, BAG6, BLTP2, CCAR2, CCT2, CCT3, CCT4, CCT5, CCT6A, CCT7, CCT8, CDK3, CKAP5, CNOT1, CNOT10, CNOT12, CNOT9, CSE1L, DAB2,
DCD, DDB1, DDX17, DDX19A, DDX39A, DDX5, DES, DIS3, DNAJA1, DNM2, EEF1A1, EEF1A2, EHD4, EIF4A2, EIF4A3, EIF4G2, ENO1, FASN, FLNA, FUBP1, GAK, GAPDH, GAREM1, GATAD2B, GCN1,
GGA2, GRB10, GTF2I, GTF2IRD2B, HCFC1, HDAC2, HDLBP, HLTF, HNRNPK, HSD17B4, HSP90AA1, HSP90AB1, HSP90B1, HSPA1B, HSPA1L, HSPA2, HSPA5, HSPA6, HSPA8, HSPB1, HSPD1, IARS1, IFI16, IQGAP1, JUP,
KIF21A, KIF2C, KPNB1, LMNA, MAD1L1, MGA, MLKL, MSH2, MYH11, MYH9, MYO1E, NACC1, NAP1L4, NDRG1, NIBAN2, NUCLEOLIN, NUDC, PARP1, PATL1, PCBP1, PCBP2, PCBP3, PCMT1, PCMTD1, PDCD10,
PFKP, PHGDH, PLIN3, PLOD3, POLR3E, PRDX1, PRDX6, PSME3, PTBP1, RACGAP1, RAD50, RANGAP1, RASAL1, RAVER1, RBBP4, RBBP7, RFC2, RFC4, RFC5, RIC8B, RNH1, RPA1, RPL7, RPL8, RRN3,
RUVBL2, SAMHD1, SAR1A, SCYL2, SHC1, SLC9A2, SMC1A, SMC3, SPAG5, TAF1L, TAF5L, TCP1, TKT, TRIM28, TRIP13, TUBA1C, TUBA3E, TUBB, TUBB2A, TUBB4B, TUBB6, TUBB7P, UCK1, VIM, WRNIP1,
XPO1

Gene list: BL1099 (HIPK2)
